Organism: Homo sapiens
Source: DisGeNET, all sources
Class: Neoplastic Process

Score below 0.1, mostly text-mined (28):
- KMT2A (lysine methyltransferase 2A)
- ANPEP (alanyl aminopeptidase, membrane)
- CBFB (core-binding factor subunit beta)
- MPO (myeloperoxidase)
- NCAM1 (neural cell adhesion molecule 1)
- NPM1 (nucleophosmin 1)
- PTPRC (protein tyrosine phosphatase receptor type C)
- DERL1 (derlin 1)
- CALM1 (calmodulin 1)
- CALM2 (calmodulin 2)
- CALM3 (calmodulin 3)
- RUNX1 (RUNX family transcription factor 1)
- CD33 (CD33 molecule)
- FLT3 (fms related receptor tyrosine kinase 3)
- HLA-B (major histocompatibility complex, class I, B)
- HOXC4 (homeobox C4)
- HOXC5 (homeobox C5)
- HOXC6 (homeobox C6)
- JAK2 (Janus kinase 2)
- KIT (KIT proto-oncogene, receptor tyrosine kinase)
- CD99 (CD99 molecule (Xg blood group))
- MYH11 (myosin heavy chain 11)
- NFE2 (nuclear factor, erythroid 2)
- OGG1 (8-oxoguanine DNA glycosylase)
- SPN (sialophorin)
- MLLT10 (MLLT10 histone lysine methyltransferase DOT1L cofactor)
- PICALM (phosphatidylinositol binding clathrin assembly protein)
- SNAP91 (synaptosome associated protein 91)

Disease: Granulocytic Sarcoma
UMLS: C0152276
